Organism: Rattus norvegicus
Source: miEAA, miRWalk GO mature

microRNAs (1):
- rno-miR-24-3p

microRNA set: GO0045648 positive regulation of erythrocyte differentiation
